Phenotype: abnormal swimming behavior
Species: Xenopus laevis
Database: Xenbase phenotype annotations
Description: An anomaly in swimming behavior.
Identifier: XPO:0131398

Genes whose perturbation gives this phenotype (8):
- fus.S (FUS RNA binding protein S homeolog): morpholino injection PMID:22713872
- htt.L (huntingtin L homeolog): morpholino injection PMID:26192473
- cav1.L (caveolin 1 L homeolog): morpholino injection PMID:33020520
- htt.S (huntingtin S homeolog): morpholino injection PMID:26192473
- cav1.S (caveolin 1 S homeolog): morpholino injection PMID:33020520
- cfap43.L (cilia and flagella associated protein 43 L homeolog): morpholino injection PMID:31884020
- prdm12.S (PR domain containing 12 S homeolog): mRNA injection PMID:26443638; morpholino injection PMID:26443638
- prdm12.L (PR domain containing 12 L homeolog): mRNA injection PMID:26443638; morpholino injection PMID:26443638
